pericardial effusion
Homo sapiens, Alliance of Genome Resources disease annotations

A pericardium disease that is characterized by an abnormal accumulation of fluid in the pericardial cavity.

Identifier: DOID:118
Synonyms: chylopericardium; chylopericardiums; pericardial effusions
Parent terms: is a pericardium disease
Evidence codes: IEP expression pattern

Associated genes (1):
- IL10 (interleukin 10): marker, IEP PMID:16360340
